GO term: Nsk1-Dlc1 complex
Species: Schizosaccharomyces pombe
Database: Gene Ontology annotations
Description: A dimer of Nsk1 (nucleolus spindle kinetochore 1) and the dynein light chain, Dlc1. The dimers form an oligomeric chain structure. Functions in the regulation of kinetochore-microtubule interactions and chromosome segregation.
Identifier: GO:0044816
Parent terms: is a protein-containing complex
Aspect: cellular component
Evidence codes: IDA direct assay

Genes annotated directly (2):
- dlc1 (dynein light chain Dlc1): part of, IDA PMID:22065639
- nsk1 (Clp1-interacting, microtubule plus-end binding Nsk1): part of, IDA PMID:22065639
